Adrenal pheochromocytoma
Homo sapiens, Human Phenotype Ontology gene annotations

Pheochromocytoma originating from the adrenal medulla.

Identifier: HP:0006748
Synonyms: Pheochromocytoma, adrenal; Pheochromocytomas, adrenal
Parent terms: is a Pheochromocytoma; is a Neoplasm of the adrenal medulla

Genes with this phenotype in their diseases (18):
- CCND1 (cyclin D1): Von Hippel-Lindau disease (ORPHA:892, frequent)
- DLST (dihydrolipoamide S-succinyltransferase): Hereditary pheochromocytoma-paraganglioma (ORPHA:29072, very frequent)
- DNMT3A (DNA methyltransferase 3 alpha): Sporadic pheochromocytoma/secreting paraganglioma (ORPHA:276621, very frequent)
- EPAS1 (endothelial PAS domain protein 1): Sporadic pheochromocytoma/secreting paraganglioma (ORPHA:276621, very frequent)
- FH (fumarate hydratase): Hereditary pheochromocytoma-paraganglioma (ORPHA:29072, very frequent)
- KIF1B (kinesin family member 1B): Hereditary pheochromocytoma-paraganglioma (ORPHA:29072, very frequent)
- MAX (MYC associated transcriptional regulator X): Hereditary pheochromocytoma-paraganglioma (ORPHA:29072, very frequent)
- MDH2 (malate dehydrogenase 2): Hereditary pheochromocytoma-paraganglioma (ORPHA:29072, very frequent)
- NF1 (neurofibromin 1): Hereditary pheochromocytoma-paraganglioma (ORPHA:29072, very frequent)
- RET (ret proto-oncogene): Hereditary pheochromocytoma-paraganglioma (ORPHA:29072, very frequent); Sporadic pheochromocytoma/secreting paraganglioma (ORPHA:276621, very frequent)
- SDHA (succinate dehydrogenase complex flavoprotein subunit A): Hereditary pheochromocytoma-paraganglioma (ORPHA:29072, very frequent)
- SDHAF2 (succinate dehydrogenase complex assembly factor 2): Hereditary pheochromocytoma-paraganglioma (ORPHA:29072, very frequent)
- SDHB (succinate dehydrogenase complex iron sulfur subunit B): Hereditary pheochromocytoma-paraganglioma (ORPHA:29072, very frequent); Sporadic pheochromocytoma/secreting paraganglioma (ORPHA:276621, very frequent); pheochromocytoma/paraganglioma syndrome 4 (OMIM:115310, 2/9)
- SDHC (succinate dehydrogenase complex subunit C): Hereditary pheochromocytoma-paraganglioma (ORPHA:29072, very frequent); pheochromocytoma/paraganglioma syndrome 3 (OMIM:605373)
- SDHD (succinate dehydrogenase complex subunit D): Hereditary pheochromocytoma-paraganglioma (ORPHA:29072, very frequent); pheochromocytoma/paraganglioma syndrome 1 (OMIM:168000, 27/49); Sporadic pheochromocytoma/secreting paraganglioma (ORPHA:276621, very frequent)
- SLC25A11 (solute carrier family 25 member 11): Hereditary pheochromocytoma-paraganglioma (ORPHA:29072, very frequent)
- TMEM127 (transmembrane protein 127): Hereditary pheochromocytoma-paraganglioma (ORPHA:29072, very frequent)
- VHL (von Hippel-Lindau tumor suppressor): Von Hippel-Lindau disease (ORPHA:892, frequent); Hereditary pheochromocytoma-paraganglioma (ORPHA:29072, very frequent); Sporadic pheochromocytoma/secreting paraganglioma (ORPHA:276621, very frequent)
